# amino sugar biosynthetic process

Organism: Homo sapiens
Source: Harmonizome dataset GO Biological Process Annotations 2023
Set type: biological process
Association: gene-biological process associations from curated gene annotations
Measurement: association by literature curation

The chemical reactions and pathways resulting in the formation of any amino sugar, sugars containing an amino group in place of a hydroxyl group. (Gene Ontology, GO_0046349)

Genes (10):
UAP1, NANP, GNPDA2, UAP1L1, GFPT1, GFPT2, AMDHD2, GNPDA1, GNPNAT1, PGM3

Link: http://amigo.geneontology.org/amigo/term/GO_0046349
